# intellectual developmental disorder with dysmorphic facies and behavioral abnormalities

Organism: Danio rerio
Source: Alliance of Genome Resources disease annotations
Evidence codes: IEA electronic annotation

An autosomal dominant intellectual developmental disorder that has material basis in heterozygous mutation in FBXO11 gene on chromosome 2p16.

Associated genes (2):
- fbxo11b (F-box protein 11b): implicated via orthology, IEA based on FBXO11 (Hsa)
- fbxo11a (F-box protein 11a): implicated via orthology, IEA based on FBXO11 (Hsa)

Identifier: DOID:0061129
Synonyms: FBXO11-related NDD; FBXO11-related neurodevelopmental disorder; IDDFBA
Parent terms: is a autosomal dominant intellectual developmental disorder; is a syndrome; is a Facies
